Gene set: positive regulation of cell motility (GO:2000147)
Species: Danio rerio
Database: FishEnrichr library GO Biological Process GeneRIF Predicted zscore
Set type: genes predicted for the term from their co-expression with genes already linked to it

Genes (79):
ackr3b, adgra2, ajuba, akt2, amotl2a, boc, cad, cav1, cdh2, cdh5, cdon, cemip2, col18a1a, creb3l2, ctnna1, dtnba, dusp6, ednraa, egfl7, eng, ephb4a, ephb4b, fbn3, fgfr1a, fgfr2,
flt1, flt4, foxc1a, foxc1b, frem1b, fzd2, fzd7a, gata5, gli2a, gli2b, gpc4, hes1, hey2, hmcn2, inppl1a, itga8, jam3b, kdr, kdrl, klf6a, krt8, lamb1a, mcamb, mdka, mmp14b,
myh10, myo18ab, net1, notch1b, notch3, pard6gb, plod1a, plxnb2a.1, prdm5, prpf8, rab11a, rock2a, septin9a, smad1, sox18, sox7, stab2, sulf1, tgfb3, tie1, tmem88a, tp53bp2a, tpm4a, trpv4, vclb,
wls, wnt5b, yap1, zeb1b
